Organism: Bos taurus
Source: Gene Ontology annotations
Aspect: biological process
Evidence codes: IEA electronic annotation

Genes annotated directly (2):
- RC3H1 (ring finger and CCCH-type domains 1): involved in, IEA
- FOXJ1 (forkhead box J1): involved in, IEA

GO term: negative regulation of germinal center formation
Any process that stops, prevents, or reduces the frequency, rate, or extent of germinal center formation.
Identifier: GO:0002635
Synonyms: down regulation of germinal center formation; down-regulation of germinal center formation; downregulation of germinal center formation
Parent terms: is a regulation of germinal center formation; is a negative regulation of adaptive immune response based on somatic recombination of immune receptors built from immunoglobulin superfamily domains; is a negative regulation of developmental process
Regulates: negatively regulates germinal center formation
